Transcription factor: NFATC4 (nuclear factor of activated T cells 4)
Species: Homo sapiens
Database: ChEA3 tissue library, innate immunity
Content: genes co-expressed with the factor in samples of this tissue

Co-expressed genes (300):
NFASC NLGN2 MEX3A DAB2IP NFIX ARHGEF25 GOLGA2P7 SGCE PTPRF FBXL7 POU3F3 GRIK5 TMEM132C SOX2 CLIP3 AUTS2 FGF11 VANGL2 SEMA5B FMN2 SALL2 FHOD3 PAM BOC SV2A
JAM2 CNN3 B4GALNT4 MID1 SYT11 RCOR2 DPYSL4 RAB6B PAX3 KIF1A SDK1 PLXNB3 EGFR ELMOD1 LRP4 ADGRB2 SEPTIN3 LYPD1 RND2 CORO2B ARHGAP21 SLAIN1 NR2F2 KCNQ2 GOLGA2P10
KAZN APC2 ZNF532 PDE9A DCLK2 SGCB RBFOX2 DLG5 DZIP1 PALM DCHS1 L1CAM MAGED4 WNT3 CRMP1 EFNB3 EFNB2 MASP1 MTSS2 CRB2 TAGLN3 PARD3B NYAP1 IRX1 CELSR2
PCDHGB6 KIF3C ROBO1 BCL9 CADM3 MN1 PDZRN3 IGDCC4 CACHD1 IFT140 AGAP1 PLXNA2 ZNF423 MAGED4B OBSL1 DDAH1 ZNF521 SLC22A17 KIF5A ZIC1 NCKAP1 TCAF1 GLI3 SPTBN1 DISP3
SOX9 ADGRL2 CTNND2 TUBB2B DPYSL5 NOVA2 LTBP1 ZNF853 CADM4 LRRC4B DDR1 STOX2 FAM171A1 KIAA1549L CNTFR PTPRD PGAP4 MYH10 MIR9-1HG ADGRG1 SHC3 TFAP2B BRSK2 ZIC4 FGFR1
MPP2 FEZ1 NDRG4 MAP6 TMEM108 CACNG4 ENO2 JPH4 PCDH18 ANTXR1 PTPN21 MOXD1 MAGI1 SBK1 MTCL1 RGMB ZIC3 LMX1B PCDHB2 CHST3 LLGL1 BRSK1 TTYH1 SORBS1 DBN1
TSPAN5 WASF3 ST8SIA2 SNCAIP POU3F2 PPFIA4 B3GAT1 SCHIP1 CHN1 NKAIN1 IRX2 ST8SIA1 FIGN PIP4K2B PCGF2 CASTOR3P KLHDC8A FNBP1L PRR36 SEMA6A LRIG1 PNMA8A RCN1 CACNA1H ZNF536
NRCAM CDH2 ABCA3 UBE2QL1 LDB2 NINL MMP15 TTC3 PFN2 FIBIN KIF21A TRIM9 ZIC2 SOBP DKK3 ARK2C PLCG1 STK39 MAP9 ABI2 CDH13 C14orf132 NMNAT2 DENND2A DPP10
CLSTN1 CACNG7 EFS PNMA2 CBX1 MAPK10 PPP1R3C TRIM67 GNAO1 MEGF8 GPM6B TEAD1 EPB41L4B SMARCA1 ANK2 SLC35F1 NEO1 MLLT11 RFX4 MORN4 PLXNB1 GRIA1 CALB2 EN1 ATCAY
MEIS3 PRSS12 FKBP9 DLG3 BSN YAP1 PARD3 MAGED1 WNT7A MCF2L CACNA1C DENND2B DCLK1 LRRC7 SCRN1 CELSR3 ZFYVE9 STMN4 MAST1 GPRASP2 ADGRB3 SEPTIN11 MCC APLP1 DPYSL3
APCDD1 PDZD4 NACAD MSL1 IGFBP5 TRIB2 CAP2 SOX1 GRIA3 NOVA1 GPC2 TMEM178A TSPAN11 POU3F4 MAP4 ZEB1 MAGI3 SYT13 MAPK8IP1 PCDHGB7 AFDN USP22 DNALI1 TRIM2 B4GAT1
CRISPLD1 HEPH SNAP91 TJP1 MEGF10 WNK2 PPFIA2 BNIP3 TMEM59L AP2B1 DACH1 IL17RD KIRREL1 GPRASP1 PRICKLE2 TENM3 ARHGAP35 KCNQ3 MAPT ZNF711 SNPH GPR161 SRGAP3 VGLL3 ATP1A3
